Organism: Homo sapiens
Source: miEAA, miRPathDB GO Molecular function mature

microRNAs (4):
hsa-miR-202-5p, hsa-miR-582-5p, hsa-miR-101-3p, hsa-miR-196b-5p

microRNA set: transforming growth factor beta-activated receptor activity
